Gene list: Transmitter-gated Monoatomic Ion Chnl Act Inv in Regulation of Postsynaptic Membrane Potential (GO:1904315)
Species: Homo sapiens
Database: Enrichr library GO Molecular Function 2026
Set type: genes annotated to a Gene Ontology molecular function
Resource: http://www.geneontology.org/

Genes (35):
CHRFAM7A CHRNA1 CHRNA10 CHRNA2 CHRNA3 CHRNA4 CHRNA5 CHRNA6 CHRNA7 CHRNA9 CHRNB1 CHRNB2 CHRNB3 CHRNB4 CHRND CHRNE CHRNG GABRA2 GRIA1 GRIA2 GRIA3 GRIA4 GRID1 GRID2 GRIK1
GRIK2 GRIK3 GRIK4 GRIK5 GRIN2A GRIN2B GRIN2C GRIN2D GRIN3A GRIN3B
